Bacillus phage SPBc2: curated Gene Ontology annotations
Source: UniProt-GOA
Evidence codes: IDA direct assay; ISS sequence or structural similarity

bacteriocin biosynthetic process (biological process, GO:0030152)
- sunS (Glycosyltransferase SunS): involved in, ISS PMID:21196935

symbiont entry into host (biological process, GO:0044409)
- yomI (Probable tape measure protein): involved in, IDA PMID:14763988

extracellular region (cellular component, GO:0005576)
- sunA (Bacteriocin sublancin-168): located in, ISS
- aimP (Protein AimP): located in, ISS

host cell plasma membrane (cellular component, GO:0020002)
- sunI (Sublancin immunity protein sunI): located in, ISS

lytic exotransglycosylase activity (molecular function, GO:0140100)
- yomI: enables, ISS
